Kinase: TTK (TTK protein kinase)
Organism: Homo sapiens
Source: KEA3, BioGRID 2021 library
Content: binding partners from BioGRID

Interacting proteins (99):
ACTC1 APEX1 APLNR APP AURKB C5AR2 CDC16 CDC20 CDC27 CDCA8 CDH1 CDK2 CEP120 CEP128 CEP135 CEP152 CEP162 CEP170 CEP44 CEP63 CEP89 CHRM4 CNOT9 CNTRL CNTROB
CPAP DCTN1 DYRK1A EGLN3 ENTR1 ERI3 ESPL1 ESR1 ESR2 FAM174A FASN FXR1 FZR1 GBF1 GEMIN5 GLMP GRPR HDLBP HERC5 HSP90AA1 IBTK IL13RA2 KIAA0753 KIF14 KIF2A
KNL1 LAMP2 LPAR4 MAPK6 MAS1 MEX3B MIB1 MOV10 NAA50 NIN NINL NPY2R NR2C2 NTRK1 NXF1 OCIAD1 ODF2 PCM1 PLEKHA4 PLK4 PLPPR1 POC1A POLR2A RAD52 RECQL4
RHOT2 RIPK4 RMDN3 RPGRIP1L RPL7A RPS6KA1 SHMT2 SLC18A1 SLC2A12 SLC39A9 SNW1 SSX2IP TACC2 TNRC6C TOMM20 TP53 TTK UBE4B USP16 USP9X UTRN VCP WDR5 ZFP36L2
